Organism: Homo sapiens
Source: HGNC gene groups

Members (12):
THAP2, THAP10, THAP6, THAP8, THAP5, THAP12, THAP4, THAP11, THAP3, THAP1, THAP9, THAP7

Gene group: THAP domain family (THAP)
The THAP-type zinc finger (consensus: C-x(2,4)-C-x(35,50)-C-x(2)-H) is an ~90-residue domain restricted to animals, which is shared between the THAP family of cellular DNA-binding proteins, and transposases from mobile genomic parasites. THAP1, the prototype of the THAP family, possesses zinc-dependent sequence-specific DNA binding activity and recognizes a consensus DNA target sequence of 11 nucleotides. The THAP-type zinc finger can be found in one or more copies and can be associated with other domains, such as the C2H2-type zinc finger. The structure of the THAP-type zinc finger reveals the presence between the C2CH zinc coordinating residues of a short antiparallel β-sheet interspersed by a long loop-helix-loop insertion. This loop-helix-loop motif has been shown to be essential for the identification of a number of critical residues for DNA recognition. References: PMID:12575992.
Identifier: HGNC group 65
Parent terms: subgroup of Zinc fingers; subgroup of DNA transposon derived genes
